Organism: Mus musculus
Source: miEAA, GO Annotations indirect mature

microRNAs (64):
mmu-let-7a-5p, mmu-let-7b-5p, mmu-let-7c-5p, mmu-let-7d-5p, mmu-let-7e-5p, mmu-let-7f-5p, mmu-let-7g-5p, mmu-let-7i-5p, mmu-miR-105, mmu-miR-10a-5p, mmu-miR-10b-5p, mmu-miR-1195, mmu-miR-1198-3p, mmu-miR-1199-5p, mmu-miR-129-5p, mmu-miR-136-5p, mmu-miR-150-5p, mmu-miR-15a-5p, mmu-miR-1895, mmu-miR-1896, mmu-miR-1946a, mmu-miR-1961, mmu-miR-1971, mmu-miR-1981-5p, mmu-miR-291a-3p,
mmu-miR-294-3p, mmu-miR-295-3p, mmu-miR-298-5p, mmu-miR-302a-3p, mmu-miR-302b-3p, mmu-miR-302d-3p, mmu-miR-3064-5p, mmu-miR-3071-5p, mmu-miR-3082-5p, mmu-miR-3085-3p, mmu-miR-3087-3p, mmu-miR-3089-5p, mmu-miR-3110-5p, mmu-miR-324-3p, mmu-miR-329-3p, mmu-miR-339-5p, mmu-miR-3470a, mmu-miR-3470b, mmu-miR-362-3p, mmu-miR-378a-3p, mmu-miR-434-3p, mmu-miR-466i-3p, mmu-miR-505-5p, mmu-miR-5125, mmu-miR-5126,
mmu-miR-5127, mmu-miR-5135, mmu-miR-546, mmu-miR-665-3p, mmu-miR-667-3p, mmu-miR-692, mmu-miR-694, mmu-miR-706, mmu-miR-709, mmu-miR-758-3p, mmu-miR-7b-5p, mmu-miR-804, mmu-miR-876-5p, mmu-miR-98-5p

microRNA set: telomerase holoenzyme complex (GO:0005697)
